microRNA set: negative regulation of peroxisome proliferator activated receptor signaling pathway (GO:0035359)
Species: Mus musculus
Database: miEAA, GO Annotations mature

microRNAs (1):
- mmu-miR-34a-5p
